Cell type: Endodermal cell, Embryonic stem cell
Species: Mus musculus
Database: CellMarker 2.0
Cell Ontology: CL:0000223
Papers: Reconstruction of dynamic regulatory networks reveals signaling-induced topology changes associated with germ layer specification. Stem cell reports 2022 (PMID 35090587)
Tissue: Embryonic stem cell
Condition: normal

Marker genes (2):
- Foxa2 (forkhead box A2): experiment (PMID 35090587)
- Sox17 (SRY (sex determining region Y)-box 17): experiment (PMID 35090587)
